mitochondrial translation
Macaca mulatta, Gene Ontology annotations

The chemical reactions and pathways resulting in the formation of a protein in a mitochondrion. This is a ribosome-mediated process in which the information in messenger RNA (mRNA) is used to specify the sequence of amino acids in the protein; the mitochondrion has its own ribosomes and transfer RNAs, and uses a genetic code that differs from the nuclear code.

Identifier: GO:0032543
Synonyms: mitochondrial protein anabolism; mitochondrial protein biosynthesis; mitochondrial protein formation; mitochondrial protein synthesis; mitochondrial protein translation
Parent terms: is a translation; part of mitochondrial gene expression
Child terms with annotated genes: mitochondrial translational initiation (2); mitochondrial translational elongation (5); mitochondrial translational termination (4); tRNA aminoacylation for mitochondrial protein translation (4)
Aspect: biological process
Evidence codes: IBA biological aspect of ancestor; IEA electronic annotation

Genes annotated directly: involved in, IBA (13):
A0A5F8AC81 HARS2 IARS2 LARS2 MRPL16 MRPL17 MRPL21 MRPL23 MRPL32 MRPL47 MRPL9 MRPS25 RARS2

Genes annotated directly: involved in, IEA (10):
GADD45GIP1, MRPS35, MRPS18B, TSFM, DAP3, CHCHD1, FASTKD2, MRPS27, MTG2, MRPL52

Genes annotated directly: involved in, IEA; IBA (4):
PTCD3, MRPL43, GATB, GFM2

Genes annotated directly: involved in, IBA; IEA (6):
- GATC (glutamyl-tRNA amidotransferase subunit C)
- MRPL48 (mitochondrial ribosomal protein L48)
- MRPS14 (mitochondrial ribosomal protein S14)
- MRPS28 (mitochondrial ribosomal protein S28)
- MRPS34 (mitochondrial ribosomal protein S34)
- QRSL1 (glutaminyl-tRNA amidotransferase subunit QRSL1)

Further genes annotated to more specific terms (14):
- DARS2 (aspartyl-tRNA synthetase 2, mitochondrial)
- TUFM (Tu translation elongation factor, mitochondrial)
- YARS2 (tyrosyl-tRNA synthetase 2)
- GFM1 (G elongation factor mitochondrial 1)
- MRPL44 (mitochondrial ribosomal protein L44)
- LOC706710 (large ribosomal subunit protein mL62)
- EARS2 (glutamyl-tRNA synthetase 2, mitochondrial)
- MTIF2 (mitochondrial translational initiation factor 2)
- MTIF3 (mitochondrial translational initiation factor 3)
- MRRF (mitochondrial ribosome recycling factor)
- MTRFR (mitochondrial translation release factor in rescue)
- AARS2 (alanyl-tRNA synthetase 2, mitochondrial)
- MTRF1 (mitochondrial translation release factor 1)
- MTRF1L (mitochondrial translation release factor 1 like)
